PHENANTHROLINE
Homo sapiens, Probes & Drugs

Targets (33):
- AMPC: biochemical pActivity 5.45
- BLAVIM: biochemical pActivity 4.14
- BLAVIM-13: biochemical pActivity 4.16
- CAWG_05553: cellular pActivity 4.98
- CCR1 (C-C motif chemokine receptor 1): cellular pActivity 4.66
- CCR5 (C-C motif chemokine receptor 5): cellular pActivity 4.8
- CCR8 (C-C motif chemokine receptor 8): cellular pActivity 5.4
- CYP3A4 (cytochrome P450 family 3 subfamily A member 4): biochemical pActivity 5.3
- FBXO3 (F-box protein 3): biochemical pActivity 5.03
- FFP: biochemical pActivity 5.1
- GMNN (geminin DNA replication inhibitor): biochemical pActivity 5.1
- HIF1A (hypoxia inducible factor 1 subunit alpha): biochemical pActivity 5.03
- HSP90AA1 (heat shock protein 90 alpha family class A member 1): biochemical pActivity 5.15
- HTT (huntingtin): biochemical pActivity 5.0
- KDM4E (lysine demethylase 4E): biochemical pActivity 5.52
- LMNA (lamin A/C): biochemical pActivity 6.6
- MAPT (microtubule associated protein tau): biochemical pActivity 4.55
- MMP13 (matrix metallopeptidase 13): biochemical pActivity 5.4
- MMP2 (matrix metallopeptidase 2): biochemical pActivity 4.16
- MMP8 (matrix metallopeptidase 8): biochemical pActivity 4.65
- MMP9 (matrix metallopeptidase 9): biochemical pActivity 5.05
- MTOR (mechanistic target of rapamycin kinase): cellular pActivity 6.33
- NFKB1 (nuclear factor kappa B subunit 1): biochemical pActivity 5.3
- NFO: biochemical pActivity 4.55
- PF3D7_1443900: biochemical pActivity 5.18
- PMP22 (peripheral myelin protein 22): biochemical pActivity 5.02
- RORC (RAR related orphan receptor C): biochemical pActivity 4.9
- TAS2R5 (taste 2 receptor member 5): agonist
- THPO (thrombopoietin): biochemical pActivity 5.6
- TIMM10 (translocase of inner mitochondrial membrane 10): biochemical pActivity 4.91
- TIMM23 (translocase of inner mitochondrial membrane 23): biochemical pActivity 5.02
- TP53 (tumor protein p53): biochemical pActivity 5.25
- TSHR (thyroid stimulating hormone receptor): biochemical pActivity 5.35
